Organism: Escherichia coli K-12
Source: Gene Ontology annotations
Aspect: molecular function
Evidence codes: IBA biological aspect of ancestor; IDA direct assay; IMP mutant phenotype; ISM sequence model

Genes annotated directly (3):
- ascF (cryptic beta-glucoside specific PTS enzyme IIBC component): enables, IBA
- bglF (cryptic beta-glucoside specific PTS enzyme II/BglG kinase/BglG phosphatase): enables, IBA
- treB (trehalose-specific PTS enzyme IIBC component): enables, IMP PMID:2160944; IDA PMID:6370169; IBA; ISM PMID:7608078

GO term: protein-phosphocysteine-trehalose phosphotransferase system transporter activity
Catalysis of the PEP-dependent, phosphoryl transfer-driven transport of substances across a membrane. The transport happens by catalysis of the reaction: protein S-phosphocysteine + trehalose (out) = protein cysteine + trehalose-6-phosphate (in).
Identifier: GO:0090589
Parent terms: is a protein-phosphocysteine-sugar phosphotransferase activity
